microRNA set: GO0005576 extracellular region
Species: Mus musculus
Database: miEAA, miRWalk GO mature

microRNAs (82):
- mmu-miR-9-5p
- mmu-miR-149-5p
- mmu-miR-206-3p
- mmu-miR-340-5p
- mmu-let-7d-5p
- mmu-miR-96-5p
- mmu-miR-29c-3p
- mmu-miR-324-3p
- mmu-miR-27b-3p
- mmu-miR-294-3p
- mmu-miR-135b-5p
- mmu-miR-125b-5p
- mmu-miR-7b-5p
- mmu-miR-503-5p
- mmu-miR-466l-3p
- mmu-miR-223-3p
- mmu-miR-451a
- mmu-miR-26a-5p
- mmu-miR-93-5p
- mmu-miR-295-3p
- mmu-miR-20b-5p
- mmu-miR-181a-5p
- mmu-miR-351-5p
- mmu-miR-467b-5p
- mmu-miR-455-3p
- mmu-miR-290a-3p
- mmu-miR-1a-3p
- mmu-miR-20a-5p
- mmu-miR-150-5p
- mmu-miR-101b-3p
- mmu-miR-21a-5p
- mmu-miR-146a-5p
- mmu-miR-495-3p
- mmu-mir-132
- mmu-miR-140-5p
- mmu-let-7b-5p
- mmu-miR-293-3p
- mmu-miR-155-5p
- mmu-miR-30a-5p
- mmu-miR-16-5p
- mmu-miR-22-3p
- mmu-miR-30e-5p
- mmu-mir-483
- mmu-miR-212-3p
- mmu-miR-143-3p
- mmu-miR-291a-3p
- mmu-miR-27a-3p
- mmu-miR-758-3p
- mmu-miR-19b-3p
- mmu-miR-124-3p
- mmu-miR-204-5p
- mmu-miR-122-5p
- mmu-miR-216a-5p
- mmu-miR-181b-5p
- mmu-miR-146b-5p
- mmu-miR-362-5p
- mmu-miR-136-5p
- mmu-miR-298-5p
- mmu-miR-24-3p
- mmu-miR-320-3p
- mmu-miR-142a-3p
- mmu-miR-292a-3p
- mmu-miR-15a-5p
- mmu-miR-138-5p
- mmu-miR-425-5p
- mmu-miR-132-3p
- mmu-miR-31-5p
- mmu-miR-301b-3p
- mmu-miR-497a-5p
- mmu-miR-106b-5p
- mmu-miR-381-3p
- mmu-miR-541-5p
- mmu-miR-184-3p
- mmu-miR-29b-3p
- mmu-miR-34b-5p
- mmu-miR-29a-3p
- mmu-miR-190a-5p
- mmu-let-7a-5p
- mmu-miR-297a-5p
- mmu-miR-134-5p
- mmu-miR-17-5p
- mmu-miR-30d-5p
